Organism: Canis lupus familiaris
Source: Gene Ontology annotations
Aspect: biological process
Evidence codes: IBA biological aspect of ancestor; IEA electronic annotation

Genes annotated directly (3):
- JAK2 (Janus kinase 2): involved in, IEA
- CSF2RB (colony stimulating factor 2 receptor subunit beta): involved in, IBA; IEA
- CSF2 (colony stimulating factor 2): involved in, IEA

Further genes annotated to more specific terms (64):
- IL1A (interleukin 1 alpha)
- CD276 (CD276 molecule)
- IGF2 (insulin like growth factor 2)
- BCL2 (BCL2 apoptosis regulator)
- PYCARD (PYD and CARD domain containing)
- NFATC2 (nuclear factor of activated T cells 2)
- HAVCR2 (hepatitis A virus cellular receptor 2)
- CD6 (CD6 molecule)
- ICOSLG (inducible T cell costimulator ligand)
- IL12B (interleukin 12B)
- NCK2 (NCK adaptor protein 2)
- NCK1 (NCK adaptor protein 1)
- ZP3 (zona pellucida glycoprotein 3)
- LEP (leptin)
- SLAMF1 (signaling lymphocytic activation molecule family member 1)
- TNFRSF13C (TNF receptor superfamily member 13C)
- A0A8I3NB07
- IL12RB1 (interleukin 12 receptor subunit beta 1)
- CD86 (CD86 molecule)
- AIF1 (allograft inflammatory factor 1)
- MIF (macrophage migration inhibitory factor)
- OCSTAMP (osteoclast stimulatory transmembrane protein)
- TGFBR2 (transforming growth factor beta receptor 2)
- HMGB1 (high mobility group box 1)
- TFRC (transferrin receptor)
- PDCD1LG2 (programmed cell death 1 ligand 2)
- TNFSF13B (TNF superfamily member 13b)
- CD38 (CD38 molecule)
- SASH3 (SAM and SH3 domain containing 3)
- NMBR (neuromedin B receptor)
- IGFBP2 (insulin like growth factor binding protein 2)
- IL1B (interleukin 1 beta)
- CSF1 (colony stimulating factor 1)
- IL2RA (interleukin 2 receptor subunit alpha)
- IL4 (interleukin 4)
- CLCF1 (cardiotrophin like cytokine factor 1)
- CD274 (CD274 molecule)
- BST1 (bone marrow stromal cell antigen 1)
- PTPRC (protein tyrosine phosphatase receptor type C)
- PTPN22 (protein tyrosine phosphatase non-receptor type 22)
- GPR183 (G protein-coupled receptor 183)
- IL18 (interleukin 18)
- CD40LG (CD40 ligand)
- HLA-DMB
- TNFSF4 (TNF superfamily member 4)
- IL6 (interleukin 6)
- IRS2 (insulin receptor substrate 2)
- TNFSF13 (TNF superfamily member 13)
- IL12A (interleukin 12A)
- CD28 (CD28 molecule)
- IL21 (interleukin 21)
- EPHB2 (EPH receptor B2)
- TLR9 (toll like receptor 9)
- FADD (Fas associated via death domain)
- RASAL3 (RAS protein activator like 3)
- CCR2 (C-C motif chemokine receptor 2)
- FGF10 (fibroblast growth factor 10)
- A0A8I3PIW2
- ZP4 (zona pellucida glycoprotein 4)
- BMI1 (BMI1 proto-oncogene, polycomb ring finger)
- CD80 (CD80 molecule)
- ANXA1 (annexin A1)
- IL23A (interleukin 23 subunit alpha)
- IL15 (interleukin 15)

GO term: positive regulation of leukocyte proliferation
Any process that activates or increases the frequency, rate or extent of leukocyte proliferation.
Identifier: GO:0070665
Synonyms: up regulation of leukocyte proliferation; up-regulation of leukocyte proliferation; upregulation of leukocyte proliferation
Parent terms: is a positive regulation of cell population proliferation; is a regulation of leukocyte proliferation
Regulates: positively regulates leukocyte proliferation
Child terms with annotated genes: positive regulation of mononuclear cell proliferation (63); positive regulation of osteoclast proliferation (2)
